# morphogenesis of an epithelial fold

Organism: Rattus norvegicus
Source: Gene Ontology annotations
Aspect: biological process
Evidence codes: ISO sequence orthology

The morphogenetic process in which an epithelial sheet bends along a linear axis.

Genes annotated directly: acts upstream of or within, ISO (4):
Ar, Egfr, Gdf7, Hoxd13

Further genes annotated to more specific terms (18):
- Gli2 (GLI family zinc finger 2)
- Cfl1 (cofilin 1)
- Bmp7 (bone morphogenetic protein 7)
- Nog (noggin)
- Rdh10 (retinol dehydrogenase 10)
- Hhex (hematopoietically expressed homeobox)
- Cecr2 (CECR2, histone acetyl-lysine reader)
- Tp63 (tumor protein p63)
- Hif1a (hypoxia inducible factor 1 subunit alpha)
- Fgfr2 (fibroblast growth factor receptor 2)
- Luzp1 (leucine zipper protein 1)
- Nodal (nodal growth differentiation factor)
- Ovol2 (ovo-like zinc finger 2)
- Sostdc1 (sclerostin domain containing 1)
- Fgf10 (fibroblast growth factor 10)
- Gatad2a (GATA zinc finger domain containing 2A)
- Bmp5 (bone morphogenetic protein 5)
- Pthlh (parathyroid hormone-like hormone)

Identifier: GO:0060571
Synonyms: epithelial folding
Parent terms: is a morphogenesis of an epithelium
Child terms with annotated genes: neural fold formation (9); neural fold bending (1); morphogenesis of an epithelial bud (9)
